Organism: Mus musculus
Source: Gene Ontology annotations
Aspect: biological process
Evidence codes: ISO sequence orthology

Genes annotated directly (1):
- Igfbp3 (insulin-like growth factor binding protein 3): involved in, ISO

GO term: negative regulation of testosterone secretion
Any process that stops, prevents or reduces the frequency, rate or extent of testosterone secretion.
Identifier: GO:2000844
Parent terms: is a negative regulation of lipid transport; is a negative regulation of hormone secretion; is a regulation of testosterone secretion
Regulates: negatively regulates testosterone secretion
